Organism: Sus scrofa
Source: Gene Ontology annotations
Aspect: biological process
Evidence codes: IBA biological aspect of ancestor; IEA electronic annotation

Genes annotated directly (3):
- IMPACT (impact RWD domain protein): involved in, IBA; IEA
- EIF2AK4 (eukaryotic translation initiation factor 2 alpha kinase 4): involved in, IEA
- GCN1 (GCN1 activator of EIF2AK4): involved in, IEA

GO term: GCN2-mediated signaling
A series of reactions in which a signal is passed on to downstream proteins within the cell via GCN2 (also known as EIF2AK4), an intracellular protein kinase that is activated by stress signals, such as amino acid starvation.
Identifier: GO:0140469
Synonyms: EIF2AK4-mediated signaling
Parent terms: is a integrated stress response signaling
